# Premature Birth

Organism: Homo sapiens
Source: Comparative Toxicogenomics Database

Marker or mechanism genes (15):
- CAT (catalase): PMID 26055944
- CSF2 (colony stimulating factor 2): PMID 23982189
- EDN1 (endothelin 1): PMID 25230003
- IFNGR2 (interferon gamma receptor 2): PMID 23982189
- IL12A (interleukin 12A): PMID 23982189
- IL13 (interleukin 13): PMID 23982189
- IL4 (interleukin 4): PMID 23982189, 26055944
- IL6 (interleukin 6): PMID 26055944
- KIR3DL2 (killer cell immunoglobulin like receptor, three Ig domains and long cytoplasmic tail 2): PMID 23982189
- MBL2 (mannose binding lectin 2): PMID 16912583
- MMP9 (matrix metallopeptidase 9): PMID 24429678
- OGG1 (8-oxoguanine DNA glycosylase): PMID 29709520
- PTGS2 (prostaglandin-endoperoxide synthase 2): PMID 26055944, 27748297
- SOD2 (superoxide dismutase 2): PMID 26055944
- TNF (tumor necrosis factor): PMID 27748297

Therapeutic target genes (2):
- LTF (lactotransferrin): PMID 16640825
- PGF (placental growth factor): PMID 40840043

Identifier: MESH:D047928
